receptor-receptor interaction
Mus musculus, Gene Ontology annotations

The aggregation, arrangement and bonding together of two or more different receptor complexes that individually undergo combination with a hormone, neurotransmitter, drug or intracellular messenger to form a higher level receptor complex. The formation of the higher level complex initiates a change in cell function.

Identifier: GO:0090722
Synonyms: hetero-receptor complex formation
Parent terms: is a signaling receptor binding
Aspect: molecular function
Evidence codes: IEA electronic annotation; ISO sequence orthology

Genes annotated directly (5):
- Adrb2 (adrenergic receptor, beta 2): enables, ISO
- Fgf2 (fibroblast growth factor 2): enables, IEA; ISO
- Fgf20 (fibroblast growth factor 20): enables, IEA; ISO
- Fgfr1 (fibroblast growth factor receptor 1): enables, ISO
- Htr1a (5-hydroxytryptamine (serotonin) receptor 1A): enables, IEA; ISO
